Organism: Homo sapiens
Source: singleCellBase
Tissue: Esophagus

Markers, PMID 31892341 (1):
PTPRC

Cell type: Immune cells, Esophagus
Papers: scRNA-seq assessment of the Human lung, spleen, and esophagus tissue stability after cold preservation
